# Neuron, Central nervous system

Organism: Mus musculus
Source: CellMarker 2.0
Tissue: Central nervous system
Condition: normal

Marker genes (1):
- Meis2 (Meis homeobox 2): experiment (PMID 35051311)

Cell Ontology: CL:0000540
Papers: A spatial and cellular distribution of rabies virus infection in the mouse brain revealed by fMOST and single-cell RNA sequencing. Clinical and translational medicine 2022 (PMID 35051311)
